chr23 4946132 4947443
Gallus gallus, miEAA, miRBase Cluster precursor

microRNAs (2):
gga-mir-30e, gga-mir-30c-1
